# Liver Diseases, Parasitic

Organism: Homo sapiens
Source: DisGeNET, curated associations
Class: Disease or Syndrome

Associated genes (9):
- CYP2A6 (cytochrome P450 family 2 subfamily A member 6): score 0.30; CTD; 1 papers
- GNAS (GNAS complex locus): score 0.30; CTD; 1 papers
- KRAS (KRas proto-oncogene, GTPase): score 0.30; CTD; 1 papers
- SMAD4 (SMAD family member 4): score 0.30; CTD; 1 papers
- PEG3 (paternally expressed 3): score 0.30; CTD; 1 papers
- ROBO2 (roundabout guidance receptor 2): score 0.30; CTD; 1 papers
- TP53 (tumor protein p53): score 0.30; CTD; 1 papers
- RNF43 (ring finger protein 43): score 0.30; CTD; 1 papers
- KMT2C (lysine methyltransferase 2C): score 0.30; CTD; 1 papers

UMLS: C0023897
